Organism: Mus musculus
Source: Gene Ontology annotations
Aspect: molecular function
Further genes annotated only to more specific terms: 394
Evidence codes: IDA direct assay; IEA electronic annotation; IMP mutant phenotype; ISO sequence orthology; ISS sequence or structural similarity

Genes annotated directly (3):
- Tpi1: enables, IDA PMID:566475
- Rpe65 (retinal pigment epithelium 65): enables, ISS; IEA; ISO
- Gfus (GDP-L-fucose synthase): enables, IMP (part of 'de novo' GDP-L-fucose biosynthetic process) PMID:12186857; IDA (occurs in cytosol) PMID:29033318

Genes annotated directly: enables, IEA (6):
Mmut, Fuom, Renbp, Pin1rt1, Galm, Ech1

Genes annotated directly: enables, ISO (10):
- Cyp2j13 (cytochrome P450, family 2, subfamily j, polypeptide 13)
- Cyp2j9 (cytochrome P450, family 2, subfamily j, polypeptide 9)
- Hmgcs1 (3-hydroxy-3-methylglutaryl-Coenzyme A synthase 1)
- Cyp2j7 (cytochrome P450, family 2, subfamily j, polypeptide 7)
- Cyp2j5 (cytochrome P450, family 2, subfamily j, polypeptide 5)
- Cyp2j11 (cytochrome P450, family 2, subfamily j, polypeptide 11)
- Cyp2j8 (cytochrome P450, family 2, subfamily j, polypeptide 8)
- Cyp2j6 (cytochrome P450, family 2, subfamily j, polypeptide 6)
- Cyp2j12 (cytochrome P450, family 2, subfamily j, polypeptide 12)
- Acadm (acyl-Coenzyme A dehydrogenase, medium chain)

GO term: isomerase activity
Catalysis of the geometric or structural changes within one molecule. Isomerase is the systematic name for any enzyme of EC class 5.
Identifier: GO:0016853
Parent terms: is a catalytic activity
Child terms with annotated genes: racemase and epimerase activity (17); cis-trans isomerase activity (39); intramolecular oxidoreductase activity (59); intramolecular transferase activity (27); intramolecular lyase activity (1); peroxynitrite isomerase activity (1); macromolecular conformation isomerase activity (260)
